Organism: Homo sapiens
Source: ChEA3 tissue library, cervix
Content: genes co-expressed with the factor in samples of this tissue

Co-expressed genes (300):
NUDT5 SELENOF MRPL32 RBM17 NDUFA1 COA5 SDHAF3 MGST3 TBCA MRPS14 COX4I1 RPL26 TIMM17A PSMA1 PFDN5 CIAO2A ATP5F1C GNG5 NDUFB4 SNRPD3 HNRNPDL C20orf202 GLRX2 RPL35A SUCLG1
PTPMT1 UBL5 CALML4 IFT25 PNISR VPS36 NHP2 DBI MRPS28 FRG1FP NDUFAB1 LAMTOR2 COX6C ACP1 NDUFAF2 TOMM6 RWDD3 NDUFA7 NDUFS5 FBXO43 SPCS1 OXSM COX6B1 PFDN2 MRPS21
MCEE COMMD3 HINT1 CD83 SNX24 COX14 UPF3B S100A4 PUS3 FGFR1OP2 AC006130.4 CASP7 RPL7P50 PSME1 MPC1 TAF11 NDUFA6 SEPTIN6 RAP2C RPS18 RPS27A ZNF738 COMMD9 OPN3 WDR83OS
GSTK1 UQCR11 NDUFC1 COX7A2 MRPL14 AC107982.4 NOAZFP ETFDH GORAB CLP1 EID2B COXFA4 PRDX3 NACA MRPS17 GRAMD2A PET100 SNRPD2 ZRANB2 UQCRH MTRF1 MALT1 C8orf44 SF3B6 COPS5
RPS24 NDUFB3 SAGE1 SERF2 NDUFA2 CLINT1 SH3GL2 MDH1 MRPL50 COPS9 FSAF1 TMEM126B MRPL22 IGHVIII-44 UBA52 NUDT2 ATP5PB SNRPE SEC11C PDCD5 TMEM167A POLR3K ATP5PO RPL26L1 PIGF
HMGB2 ATP5IF1 SSBP1 CSAG4 GTPBP4 PSD2 PSMD10 ZNF706 RPL14 PPDPFL EXOSC8 TRMT10C ATP5PF RPS23 TRAPPC2L NCAM2 RNF7 FUBP1 ACYP1 CHCHD1 RIOK1 AIMP1 RPS8 CCDC54 RPS25
LGSN NSMCE1 CCDC121 ELL3 MTERF2 PARK7 MRPL33 IER3IP1 NUBP1 RPL31 SNRNP27 HORMAD1 SRSF11 GUCY1B2 BABAM2 ETFRF1 RP11-318A15.7 AC006978.6 TEX15 POP5 SEC61B LSM3 MKKS SAP18 BLVRA
SDHAF4 NDUFC2 ATOX1 EEF1E1 DCTN6 RPA3 DCAF4L2 SCNM1 COMMD1 IFI30 MGST2 PRDX6 SRP14 EIF3K AKR1A1 TIMMDC1 STOX2 VAMP8 PSMB1 EID2 NOL7 SS18L2 TLCD4-RWDD3 VAV3 MAGEA12
OST4 TAF9 PPWD1 MSRB2 MTIF3 PSME2 RPL36AL PNN TOMM7 TMEM14C FRG1GP ATP6V1E2 TIGAR SDHB ZNF77 CTR9 RP11-520B13.8 BMI1 TBP RPL5 UQCR10 SEM1 LYSMD2 THOC7 ISM1
PSMB3 BCCIP DPY30 KITLG MTCO3P22 COX7C CUTC VN1R81P BRK1 SARNP RPS12 COX5B NDUFB8 RPL6 RPL24 SLC25A5 NDUFC2-KCTD14 MRPL51 RP11-577H5.1 CSMD1 BCKDHB CFAP298 SKIC8 TMEM126A FXN
RPL35 DNAJC15 NDUFA12 SNU13 COA3 TMA7 BLOC1S1 MYPOP TEC ZUP1 AP000580.1 SPRTN NDUFB2 ATG4A MRPL40 APOO ZNF565 ZCRB1 HOXD11 CHMP2A HIKESHI ZMAT5 COX7B ADA ATP5MG
NDUFS4 PTER PSMA5 PAGE1 DAP3 CKLF THYN1 RWDD1 DRAM2 OCEL1 IFITM2 BCL2 CCDC18 ATP5F1E C18ORF21 ECI2 RP11-155G14.5 IGHVIII-38-1 MAPK4 GMCL1 HENMT1 RP9 CA11 GOLGA4 HOXC4

Transcription factor: HMGN3 (high mobility group nucleosomal binding domain 3)
